Organism: Homo sapiens
Source: Enrichr library DGIdb Drug Targets 2024
Set type: protein targets of a drug or compound
Resource: https://dgidb.org/

Genes (19):
IFNAR1, EGFR, OAS1, CYP27B1, DNAAF9, NT5C2, IL6, IFNAR2, HLA-B, SLC29A1, ABCB1, HLA-A, IL18, CXCL10, CTLA4, CALR, METTL1, SOCS3, MICB

Gene set: PEGINTERFERON ALFA 2A
